IRAK2 (interleukin 1 receptor associated kinase 2)
Homo sapiens, KEA3, Cheng.PPI library

Content: binding partners compiled by Cheng and colleagues

Interacting proteins (37):
ARAF BAG3 CCDC47 CDC37 COQ8A FASTKD5 HRAS IL1R1 IQCB1 IQSEC1 IRAK1 IRAK3 IRAK4 MME MYD88 PELI1 PELI2 PELI3 RBBP4 SARM1 SESTD1 SMAD2 SMURF1 SNRNP200 STT3A
TARDBP TICAM2 TIRAP TLR3 TLR4 TNFAIP3 TOLLIP TRAF6 YTHDF1 YTHDF2 ZC3H12A ZC3H12C
